ZNF709 (zinc finger protein 709)
Homo sapiens, ChEA3 tissue library, pancreas

Content: genes co-expressed with the factor in samples of this tissue

Co-expressed genes (300):
TIGD6 TRAPPC13 PRMT9 ZNF14 GNPDA2 ZNF596 MFSD8 TRIM23 UBE2W HTR1F BBS12 TIGD4 ARL14EP LYRM2 RNF180 FNIP1 HELQ STXBP5L ZNF570 FBXO30 ARL6 SLC25A51 USP45 MICU3 RGS17
ZNF491 PPP2R1B SLC25A14 TMEM242 LRRC49 SAR1B ZNF155 NKIRAS1 TTC21B SEC22A ZNF25 MTMR9 GPRASP3 LIN7C FSD1L SREK1IP1 TRPC1 ZNF181 KCNMB2 TSLIG2 ZDHHC21 HMGCLL1 RNF8 ZNF484 MED21
TMEM60 BBS7 ZXDA NME5 LCORL PRXL2C WDR5B ZNF420 TMEM196 RRAGB TMEM232 MSANTD4 POLK ETFDH ZNF81 DYNC2LI1 FAXC GIN1 WDR20 ZNF227 ZNF433 SNX13 KIF3A C9orf72 AASDH
ATF2 ZNF559 KLHL28 ZNF226 ZFP30 GRIA2 RGS22 TBC1D19 MATCAP2 THAP9 CEP44 ZNF510 BTBD8 ICA1L CFAP36 ZBTB6 DNAJC27 GPRASP2 DNAJB14 NAP1L5 ZNF461 TRMO CYP2R1 ING3 GPRASP1
PEX2 ZNF17 ZNF197 SLC25A53 CHIC1 ZNF23 KBTBD6 CCDC110 TMEM38B MMADHC SNX16 ABCA5 TTC19 MTERF1 SELENOT PAK3 ZNF10 SCG5 CDKL3 BBIP1 AIMP1 USP51 GDAP1 VPS13C MYNN
SLC25A12 RGPD6 EML5 SCAMP1 ESRRG ZNF136 CCDC181 ATP6V1A GSTA4 WDR47 ANKRD46 MIGA1 CDS2 ASNSD1 ZNF34 RAB33B METTL14 ZFP28 SDF2 HBS1L ZNF85 RWDD2A R3HCC1L DCUN1D4 MRPL50
CARF ZNF24 ETNK1 RIBC1 UTP23 SESN1 THAP5 TENT5A HFM1 LAMTOR3 LYSMD3 IFT88 CCNT1 TMEM68 RABGGTB APTX TAPT1 ZNG1B KBTBD3 ZNF658B FAM171B YAE1 SLC35G2 TSNAX SAMD8
ENPP2 VWC2L TVP23B PIGF THUMPD3 CCNH NOAZFP RABL3 FBXO36 SRSF12 ZCCHC18 ZKSCAN7 IGIP SPAST ZCCHC10 SLC71A1 CPEB3 ACOT13 SLC10A5 UBR3 ZBED8 NSUN3 ARMCX5 RBM18 TMEM170B
LRRC34 AKAIN1 ALMS1P1 MAPK10 ZNF253 BLOC1S2 SNTG1 FAAH2 NDUFA5 HUS1 MEI4 SRFBP1 ZNF304 EBAG9 ZNF132 DUSP19 SLC25A26 UNC79 RAPGEF6 FAM135A ZNF583 APH1B UFSP2 UNC50 CHCHD7
RCHY1 ELAVL4 NAPB THNSL1 UMAD1 COQ10B BTF3L4 SAR1A ZNF615 DNAJC24 CPE NDUFAF5 KLHL15 PPP4R2 C8orf76 RPL23AP53 NBEA SERINC1 LNP1 TIMM10B SLC35B3 HCFC2 XPO4 SMAD5 ZDHHC17
RNF13 ZNF568 FRRS1L FBXL4 ABHD10 RPL31 NANP AKTIP ARMC2 RSPH1 GALNT11 TYW3 ZNF852 VWDE OTUD3 IMMP2L GTF2H5 KCNAB1 HAPSTR1 BTD ZNF502 FAM169A ZNF626 AMZ2P1 CDADC1
ZNG1A ZNF175 RLIG1 RAB9B TYW2 FGF12 SMIM7 CHN1 ZNF140 SPRTN C4orf33 ZNF607 ELP2 OARD1 ZNG1E RBM48 MYEF2 ZNF627 ZNF681 GORAB ARMC8 NOL4 LCA5 ZNF700 DOP1A
